Organism: Homo sapiens
Source: ChEA3 tissue library, brain
Content: genes co-expressed with the factor in samples of this tissue

Co-expressed genes (300):
NFIA, BCL11A, BCL11B, NEUROD6, TCF4, FOXG1, H3-3B, STMN1, CEP15, ZFPM2, PHIP, TOB1, ALPK1, MPPED2, CREB5, DPYSL2, HEY1, SYNE2, SOX4, TUBA1A, RUNX1T1, SLC5A1, TMEM33, KLHL28, KAT6B,
WTAP, ETNK1, XPR1, EIF4EP1, USP3, NOL4, THUMPD1, AMER2, C3orf70, ZNF292, NUDT3, LCOR, CCND2, SRSF3, ST18, SRSF10, ST6GAL2, SMAD9, PHLDA1, ARRDC3, NEUROG2, PUM2, CTD-2554C21.2, DAB1, BNIP3L,
ZPBP2, SOX11, LHX2, IRF2BP2, ZNF286B, TECRL, FEZF2, NDST4, MAP1B, DMRT3, EPHA5, GSTA4, RP11-113D6.10, ASTN2, RP11-749H20.3, CASP2, CLK1, PGAP1, PHACTR1, CSNK1A1, SETBP1, TOP2B, SRSF6, SLCO5A1, MCOLN3,
ZNF286A, MASP1, KCNQ3, SSBP2, C6orf62, SLA, MYO3A, PARP15, GPR12, EYS, NXNL2, INSR, RP4-635E18.9, LDHAL6CP, PPP1R17, ZNF451, DDX5, TEX35, RPL12P24, JAKMIP2, TIGD1, AP002962.1, TBR1, NYAP2, EMX1,
CEP85L, REXO1L1P, LINC02898, ZEB2, HTN1, AKAP13, RAB3D, ORC4, SAXO6, MORF4L1, RDH16, PAPOLA, SUCLG2P4, LRRC3B, GLCCI1, RBPJ, ADNP, HMGB1, FOS, PDE1A, SRGAP2B, RP11-460G11.2, CFAP69, CNTNAP2, MARCKS,
GGNBP1, POTEC, SRGAP2C, CPN2, ADD2, PAFAH1B2, NHLH2, RIMKLB, RP11-153M7.3, HDAC9, CALM2, EOMES, SLC35F1, RP11-16E23.4, SLC22A25, KMT2C, MAPK1IP1L, UBA6, ZDHHC13, MARCHF6, AKR1B15, ACVR2A, HEY2, TBC1D24, HNRNPA0,
MCTP2, EFCAB3, TBL1XR1, DELEC1, THSD7A, MLLT11, THOC2, SNX27, CRB1, ACSM2B, C1orf56, NR2E1, EPPIN, ATP5F1AP10, ITGB8, MIR9-1HG, MTPAP, CHD9, ASB4, MTF2, RBBP6, RP11-109N23.5, PALMD, FRK, ZNF677,
HTRA4, RP1-76C18.1, AGO3, ZNF471, EFR3B, RP11-1070B7.3, PTEN, AKT3, HTN3, CACUL1, DDX3Y, ELOVL6, ADH4, FAM76A, ARF6, SYT14, IQCF3, GCSAML, SNCAIP, BCLAF1, CCSER1, GTSF1, TPH2, PDIK1L, SREK1,
SMC3, KLF7, DYNAP, POGZ, OPHN1, VNN3P, XRRA1, TTC3, SUGT1, HDAC2, GNAI3, RNF182, ZNF638, RBM39, ZC3H11D, SGPL1, RP11-453N18.1, COMMD3-BMI1, CEP170, STON2, SERTAD4, ARID2, TOPORS, IVNS1ABP, ZNF284,
HBP1, NHSL1, GLCE, LIPG, DCLRE1C, TSC22D2, YTHDF2, SLFN12L, TLK1, DMTF1, HNRNPH2, KIFAP3, APOL4, BICD1, SOX9, RP11-386I23.1, FAM171B, EZR, TSPYL5, TRAPPC3L, ELAVL4, CYSLTR1, PPIP5K2, ZNF492, ZMYM5,
CA5B, RP11-15B24.5, SRGAP2, KRABD1, KCTD6, ARHGAP15, IGFL4, RP11-545E8.1, ZNF518B, ZSCAN30, RPAP2, RP11-646I6.3, SOX5, PTBP2, HSPE1-MOB4, PRDM14, MIPOL1, UGT2A1, ZNF627, TMEM182, RFX3, GALR1, CYSLTR2, INSL6, POLR2B,
NKAIN3, PRDM2, WNK3, FCRL5, ING3, PTGFRN, MID1, ANGPTL1, SFT2D2, FANCM, SAR1B, COLEC11, GLYATL1P2, CPNE3, NLGN1, PSMB5, CDCA7, ARX, GADL1, ZNF300, RGS13, INHBB, TP53BP1, CNOT9, PSMD14

Transcription factor: NFIB (nuclear factor I B)
